GO term: membrane depolarization during atrial cardiac muscle cell action potential
Species: Homo sapiens
Database: Gene Ontology annotations
Description: The process in which atrial cardiac muscle cell membrane potential changes in the depolarizing direction from the negative resting potential towards the positive membrane potential that will be the peak of the action potential.
Identifier: GO:0098912
Parent terms: is a membrane depolarization during cardiac muscle cell action potential; part of atrial cardiac muscle cell action potential
Aspect: biological process
Evidence codes: IMP mutant phenotype

Genes annotated directly (3):
- CACNA1C (calcium voltage-gated channel subunit alpha1 C): involved in, IMP PMID:17224476
- SCN5A (sodium voltage-gated channel alpha subunit 5): involved in, IMP PMID:18065446
- CACNB2 (calcium voltage-gated channel auxiliary subunit beta 2): involved in, IMP PMID:17224476
